recognition of apoptotic cell
Canis lupus familiaris, Gene Ontology annotations

The process in which a cell interprets signals (in the form of specific proteins and lipids) on the surface of a dying cell which it will engulf and remove by phagocytosis.

Identifier: GO:0043654
Synonyms: detection of apoptotic cell; detection of apoptotic cell corpse; detection of cell corpse; recognition of apoptotic cell corpse; recognition of cell corpse
Parent terms: is a phagocytosis, recognition; part of apoptotic cell clearance
Aspect: biological process
Evidence codes: IEA electronic annotation

Genes annotated directly (1):
- SCARB1 (scavenger receptor class B member 1): involved in, IEA
